Organism: Homo sapiens
Source: TFLink, small- and large-scale evidence

Targets (39):
BOLA1, CBX8, CDT1, DCAF4, DHRS2, DHX58, EEF1A1, EEF1D, EHMT2, FSCN1, GNG4, GRID2IP, GRK1, H2AC20, H2BC21, HCFC1R1, HSF5, HSPB9, INTS15, KAT2A, LRATD2, LRWD1, MPLKIP, ORC3, PDPR,
PYCARD, RADIL, RAPGEF1, RFWD3, SLC2A14, SLC35B2, SNX16, STK38L, SUGCT, TERF2, THOC6, TLN1, VEZF1, ZNF853

Transcription factor: SQSTM1 (sequestosome 1)
